Organism: Saccharomyces cerevisiae S288C
Source: Gene Ontology annotations
Aspect: cellular component
Evidence codes: IEA electronic annotation

Genes annotated directly (1):
- RPA135 (DNA-directed RNA polymerase I core subunit RPA135): part of, IEA

Further genes annotated to more specific terms (186):
TAF4, TFG2, EST2, RPO26, TAF13, SPN1, PAF1, RPC10, TAF7, TFA2, RPB8, ATG13, RPO21, RPB5, TAF11, ATG29, TAF6, GIN4, PCL2, ATG18, TFB4, LEO1, PCL5, REV3, CTK3,
CLB4, TPK1, RPB10, TPK2, RPC37, POL1, PRI1, CKB2, RPB2, RAD3, TFA1, RPA12, RPC11, CLN1, TAF3, TLC1, RPB9, SAS5, POL2, CLN2, CKS1, REV7, ALG14, VAC7, TAF14,
GAL83, CLB6, POL32, TFB6, SSL1, RAT1, CBK1, FAB1, ARG2, RAI1, RET1, CLA4, SPT15, CDC10, TOA2, RPC31, TPK3, DBF20, RTF1, RPA49, DPB4, RPA190, SNF1, RPA34, SSN8,
PCL9, HPR1, POL3, RPB4, CCR4, SNF4, RPC19, RPA14, ATG14, CDC3, BCY1, PCL8, PRS4, CLG1, ALG13, TAF10, MIP1, ATG17, VPS30, POL12, SSL2, CDC24, RPB3, CKB1, SSN2,
PRS1, ALG7, TFG1, CLB5, ATG1, PFK2, BUR2, RPC25, ATG11, NAP1, PRS5, VPS15, PHO80, PCL10, KDX1, PFK1, TAF1, CKA2, TFB3, RPA43, CLB2, ATG38, KIN28, TAF9, IRE1,
SSN3, PRI2, CKA1, CTR9, LAS1, PCL1, FIG4, VAC14, DPB2, DPB3, SIP1, CRP1, MOB2, PRS3, TOA1, CDC28, PHO85, CTK1, ATG31, DBF4, RPC40, RPC82, TAF2, RPO31, CLB3,
CDC12, PCL7, RPC17, CTK2, CDC11, TAF8, TFB1, SGV1, CLB1, VPS34, RPC53, CLN3, RPB11, GRC3, MDG1, SHS1, POL31, PRS2, TAF12, TFB2, TAF5, MTF1, SRB8, BNI5, VPS38,
BEM1, CDC73, PCL6, MOB1, RPO41, RPB7, CDC7, RPC34, TFB5, CCL1, SIP2

GO term: transferase complex, transferring phosphorus-containing groups
A transferase complex capable of catalysis of the transfer of a phosphorus-containing group from one compound (donor) to another (acceptor).
Identifier: GO:0061695
Parent terms: is a transferase complex
Child terms with annotated genes: telomerase catalytic core complex (2); ribose phosphate diphosphokinase complex (5); phosphatidylinositol 3-kinase complex (6); 6-phosphofructokinase complex (2); RNA polymerase complex (78); DNA polymerase complex (14); UDP-N-acetylglucosamine transferase complex (3); PAS complex (6); NAGS/NAGK complex (1); protein kinase complex (86)
